Organism: Homo sapiens
Source: Gene Ontology annotations
Aspect: molecular function
Evidence codes: EXP inferred from experiment; IBA biological aspect of ancestor; IDA direct assay; IEA electronic annotation; ISS sequence or structural similarity

Genes annotated directly (1):
- PPOX: enables, IDA (has input protoporphyrinogen(2-); has output protoporphyrin(2-)) PMID:21048046; EXP PMID:23467411; IDA PMID:7713909; IEA; 2 more

GO term: protoporphyrinogen oxidase activity, oxygen as acceptor
Catalysis of the reaction: 3 O2 + protoporphyrinogen IX = 3 H2O2 + protoporphyrin IX.
Identifier: GO:0004729
Synonyms: oxygen-dependent protoporphyrinogen oxidase activity
Parent terms: is a oxidoreductase activity, acting on the CH-CH group of donors, oxygen as acceptor; is a protoporphyrinogen oxidase activity
